CAPRIN1 (Homo sapiens): relations recorded in MSigDB transcription factor motif sets

CAPRIN1 has its expression controlled by AR; IRF2; LEF1; MAZ; TCF3.